Organism: Homo sapiens
Source: Enrichr library ChEA 2022
Set type: target genes near binding peaks of a transcription factor in ChIP experiments
Resource: https://maayanlab.cloud/chea3/

Genes (652):
PIP5K1A, PPP2R5C, RPS6KA1, CAPRIN1, FLI1, FRMD4B, TAPT1, INO80C, TRAPPC9, WDFY2, RNF125, PAG1, APAF1, DUSP1, GNPNAT1, NDE1, TCL1A, PDE4DIP, FAM107B, PPP1R10, DNM2, IER5, BTG2, PKD2, MID1IP1,
MAP3K1, CMTM3, PDS5A, SASH1, DRC4, NINJ2, DNTT, FBXO11, ZNF652, SOX4, ADA, ARL6IP1, CD38, FURIN, PLCG2, CUX1, MAZ, BIN2, BACH2, GNAQ, SLC25A37, MEIS1, PRDM2, USP7, NOTCH2,
PCDH15, CELSR1, PIK3CA, CLK1, RUFY1, ATP11B, LONRF1, LIPC, PLEKHA3, KCTD3, TM9SF3, UBASH3B, RHOA, ZC3H12C, DPYSL2, ZMYND11, NUAK2, RCSD1, ARID2, TNC, GALC, SLC2A3, SLIT1, HAAO, UBE2E1,
RCC2, BANK1, SFT2D3, DIS3L, HIPK3, BRF1, INTS6, AMZ2, NARS2, NFKB1, NT5C2, CYTH4, SLC25A23, TRAF3IP2, PLEKHM1, CRTC3, CIITA, STXBP5, WASF1, GSK3B, GPM6B, IGF2BP3, STK17B, ZFP36L2, RCBTB2,
EEIG2, NR3C1, MYB, TAGLN2, EMILIN2, ARAP2, SAMHD1, OGFRL1, SH3BP5, DAPK1, GDI2, RAI1, PPP3R1, B4GALT1, HMGB1, PHF21A, EXD3, GLMN, THRAP3, NCK2, RCC1, ATP2B2, FBXL4, SEPTIN9, RRAS2,
SLC22A16, PSPC1, CPEB2, ABCB10, HECTD1, PPTC7, NF1, UCK2, MSL2, RCN2, RNF220, USP12, ANK1, SLC1A1, LSP1, NFKBIZ, KIAA1614, APCDD1, BCAS4, LRRC27, INO80D, POLG2, CPNE5, CUL4A, LRP5,
CSF1R, FAM78A, SLC20A1, NGLY1, ROCK1, TNFRSF4, EXOC2, SUSD1, TMEM65, OPRM1, PAIP1, NSMAF, IGF2BP2, MND1, PPP3CC, FOS, OTUD1, RC3H2, SLC38A2, CDCA7L, EGFLAM, COMMD3, PLEKHO1, CCND3, SORL1,
HNRNPU, RAX2, BCL2, KCNQ5, RAB17, CHD2, JMJD1C, CENPV, ARHGEF7, DNAJB14, TMSB10, SYK, SEC22B, PBX3, MEGF6, KCTD20, SH3RF1, GALNT7, WBP4, SLCO2B1, PRIM2, MAML1, FKBP5, HHEX, YPEL1,
UBTF, PDIA5, MTSS1, SLC43A2, ARL6IP5, SMARCA2, MAP4K4, BEST1, UST, ADARB1, GRB10, PRDX1, PREX1, TRPM1, ADARB2, PSMA7, SEPTIN11, ASB3, XRRA1, EGFR, SLC39A8, SERINC2, ZNRF2, EHD4, SHOC2,
PSD3, VAV1, BRD3, LMAN2, TRIM13, BRD1, CDKN1B, IRS2, HOXA9, RUNX2, DEK, LMO4, PDCD2, MED30, NARF, DENND2D, MEF2C, AMZ1, BCL11A, DIAPH1, SLC12A8, SCMH1, SLC39A10, VAV3, PLEKHG1,
CD244, CBFA2T3, GAB1, PACS2, SLC6A7, LRP8, CHD9, SLC25A13, DRC8, WNK1, SAP30, CEACAM21, RABGAP1L, BBX, LNX2, REV3L, LMO2, MED4, SMAD4, P4HA1, SYNE2, PRPF38B, PMAIP1, IKZF1, KLRK1,
FLT4, TSPAN13, MANEAL, MAP7D2, PAN3, HIF1A, WDR37, SLC35D1, STK24, PLEKHF2, HMGN1, ITPKB, DONSON, KLF16, MAP3K5, EZH2, GBGT1, ANKRD13C, VPS54, PSMC2, PURB, EBF1, THSD7A, ADAM10, CAMK2D,
BAALC, IRAK3, TXNDC5, ARL9, IKZF3, HECA, BTG1, MAGEF1, ZDHHC20, RIN3, RASSF2, AP1B1, ZBTB10, ZFYVE9, MAP2K4, SIAH2, PSAP, CCNJ, PAX5, DUSP16, MED12L, PAX8, PRKCE, CDKN2C, RASSF3,
CPNE1, TMEM41B, TNFRSF14, PLD6, CHST11, XPO1, MRPS27, ERG, KCNQ2, TLE4, ATP1B3, NOM1, CCNL1, ANKRD11, AMOTL1, TMOD3, TGFBR2, ARIH1, LAT2, FNBP1, AUTS2, S1PR4, PTGER4, PABPC4, FRYL,
NUP210, ITM2B, KLHL17, MAPK14, IER2, VPS37B, ETS2, TBKBP1, BIRC3, APBA1, ACTN1, LYN, SLMAP, DMTF1, TNPO1, KIAA2013, POMP, MAMLD1, PTPRE, CYTH1, MED13L, GNB4, FLT3, ADCY9, TTC7A,
TGIF2, GREM1, SUPT3H, CBFB, ARID1B, XYLT1, AFF3, PTPN9, JARID2, PKIG, IFT80, EPB41L2, USP1, SEC24B, STX1A, GRSF1, LIN54, PDLIM1, SSH2, NIPSNAP3B, SYPL1, ADPRHL1, TACC1, DNAJB6, NRF1,
FXN, IL7R, CD200, HVCN1, FGR, ANKRD26, GAB3, MYC, AKAP13, KLHL24, VPS36, CTBP1, PRDM10, HMHB1, OTUB2, RAPGEF5, LHX6, RAC1, MAPKBP1, ANP32A, STT3B, FAF1, CLIC4, TNFAIP3, TK2,
ELOVL5, RAB9A, GTF2A1, BCAP29, DNAJC17, TTC36, ZCCHC7, COL23A1, SBF1, LARS2, TMX4, HLX, AMD1, CUL3, UXS1, TRAPPC2, AKIRIN2, ARHGAP11B, HSF2, GALNT2, RANGAP1, PARVB, CRADD, TCF12, NEGR1,
PIK3AP1, FAM120AOS, GMPR, THOC7, PRKAR1B, CALM2, TUBA1A, PARP15, IRF2BP2, HPCAL1, ARID5B, GNAS, LAIR1, ZNRF1, AFF1, MCFD2, CLIP1, RASGEF1B, ZXDC, ZNF532, LMNA, RASGRP2, CD109, CAPN7, CD34,
UHRF2, CLSTN1, MAP4K3, PTGES2, CDKL1, AKNA, FANK1, FAIM, GRHL3, ABHD12, KRI1, RGL1, AHI1, FMNL3, PRPF39, ITSN2, ZCCHC2, EPM2A, SIPA1, CCDC62, NFKBIA, SPTBN1, RDX, PITPNC1, KCMF1,
DYRK1A, TOP1, ADORA2A, BCAT1, CXCR4, SMAD3, GABPB1, TAGAP, RSBN1, BLK, TRA2B, DOCK10, PARP8, STIM2, RPS12, ENDOD1, ZEB2, RNASEH2B, CMTM7, PLCB1, HSH2D, BCL7A, STK39, CXXC5, SESTD1,
ETV6, ARSG, INPP5D, NUSAP1, TARBP1, PROM1, ADAMTS17, NUDT3, ANO8, CNOT6L, BCOR, DHRS3, LRRK2, KCNK12, RHOH, RASD1, NCOR2, PIK3C2B, DGKD, CPXM2, KCNH6, GNG2, HSPA8, PPP1R16B, ARHGAP11A,
EMB, JUP, TWSG1, ZNF217, ATG10, CD4, FOXP1, VAC14, GCNT1, L3MBTL3, MEX3C, MGAT2, ASAP1, GALNT6, TBC1D1, BCR, LEF1, PLAC8, TMEM64, ITGA4, TRIM2, ELOVL6, RIMKLB, PAK4, SH2B3,
HNRNPF, LATS2, MBNL1, MACF1, FAM53B, PTPRC, SLC25A25, KPNA3, HSPD1, LRRK1, SCCPDH, ATP8A1, ANP32E, MPZL1, SERINC5, NOS1AP, IGFBP7, RHOBTB3, SERINC1, PTK2, XBP1, TBC1D10C, PELI2, CLEC14A, VLDLR,
ARHGEF6, BMP2K, TMSB4X, MSI2, ELF1, HIVEP2, JUND, SLC38A1, RXRA, LAMC3, RNF19A, SENP6, FUT4, SNRNP200, PBLD, WEE1, MAT2A, ARID4B, ARHGDIB, SNX5, RBMS1, ASAP2, NIPBL, DDX17, RUNX1,
PTEN, APBB1IP, ABCA1, TSPAN14, TG, PCM1, PELI1, PTMA, LRRC8C, TBC1D14, RBM5, TTBK2, TOP2B, DNAJB2, STIM1, MFHAS1, CDK6, BCL2L1, CD37, RAP1B, GSG1, CEP78, DPYD, NEK3, MALT1,
ZMIZ1, RNF169

Set: AF4 28076791 ChIP-Seq SEM Human Blood Leukemia
Study: PMID:28076791
